Organism: Rattus norvegicus
Source: Gene Ontology annotations
Aspect: biological process
Evidence codes: IEA electronic annotation; ISO sequence orthology; ISS sequence or structural similarity

Genes annotated directly (6):
- Acaa2 (acetyl-CoA acyltransferase 2): involved in, ISS; ISO
- Bok (BCL2 family apoptosis regulator BOK): involved in, IEA; ISO
- Gclc (glutamate-cysteine ligase, catalytic subunit): acts upstream of or within, ISO
- Ier3 (immediate early response 3): acts upstream of or within, ISO
- Slc25a5 (solute carrier family 25 member 5): involved in, ISS; ISO
- Slc35f6 (solute carrier family 35, member F6): involved in, ISS; ISO

Genes annotated directly: involved in, ISO (7):
- Bak1 (BCL2-antagonist/killer 1)
- Bcl2l1 (Bcl2-like 1)
- Ckmt1 (creatine kinase, mitochondrial 1)
- Hspa1a (heat shock protein family A (Hsp70) member 1A)
- Hspa1b (heat shock protein family A (Hsp70) member 1B)
- Mpv17l (MPV17 mitochondrial inner membrane protein like)
- Tmem14a (transmembrane protein 14A)

GO term: negative regulation of mitochondrial outer membrane permeabilization involved in apoptotic signaling pathway
Any process that stops, prevents or reduces the frequency, rate or extent of mitochondrial outer membrane permeabilization involved in apoptotic signaling pathway.
Identifier: GO:1901029
Synonyms: down regulation of mitochondrial outer membrane permeabilization; down regulation of MOMP; down-regulation of mitochondrial outer membrane permeabilization; down-regulation of MOMP; downregulation of mitochondrial outer membrane permeabilization; downregulation of MOMP
Parent terms: is a negative regulation of organelle organization; is a negative regulation of mitochondrial membrane permeability; is a regulation of mitochondrial outer membrane permeabilization involved in apoptotic signaling pathway; is a negative regulation of apoptotic signaling pathway
Regulates: negatively regulates mitochondrial outer membrane permeabilization
